Organism: Mus musculus
Source: miEAA, GO Annotations indirect mature

microRNAs (53):
mmu-miR-466n-3p, mmu-miR-541-5p, mmu-miR-9-5p, mmu-miR-3470b, mmu-miR-466p-5p, mmu-miR-582-5p, mmu-miR-3105-5p, mmu-miR-362-5p, mmu-miR-466a-3p, mmu-miR-466m-3p, mmu-miR-466a-5p, mmu-miR-590-3p, mmu-miR-669m-3p, mmu-miR-1197-3p, mmu-miR-26a-5p, mmu-miR-466o-3p, mmu-miR-340-5p, mmu-miR-669f-3p, mmu-miR-425-5p, mmu-miR-377-3p, mmu-miR-5101, mmu-miR-15a-5p, mmu-miR-466e-5p, mmu-miR-883b-5p, mmu-miR-223-3p,
mmu-miR-24-3p, mmu-miR-30e-5p, mmu-miR-301b-3p, mmu-miR-362-3p, mmu-miR-149-5p, mmu-miR-467g, mmu-miR-873a-5p, mmu-miR-466k, mmu-miR-466i-5p, mmu-miR-342-3p, mmu-miR-466f-3p, mmu-miR-3065-5p, mmu-miR-466d-3p, mmu-miR-466l-5p, mmu-miR-329-3p, mmu-miR-758-3p, mmu-miR-181a-5p, mmu-let-7b-5p, mmu-miR-467f, mmu-miR-7b-5p, mmu-miR-466i-3p, mmu-miR-1187, mmu-miR-466e-3p, mmu-miR-297a-5p, mmu-miR-297b-3p,
mmu-miR-34b-5p, mmu-miR-466d-5p, mmu-miR-17-5p

microRNA set: voltage-gated monoatomic ion channel activity involved in regulation of presynaptic membrane potential (GO:0099508)
